GO term: histone H4K8ac reader activity
Species: Rattus norvegicus
Database: Gene Ontology annotations
Description: A histone reader that recognizes a histone H4 acetylated at lysine 8.
Identifier: GO:0140055
Parent terms: is a histone H4 reader activity
Aspect: molecular function
Evidence codes: ISO sequence orthology

Genes annotated directly (1):
- Brd4 (bromodomain containing 4): enables, ISO
